endocytosis
Homo sapiens, Harmonizome dataset GO Biological Process Annotations 2023

A vesicle-mediated transport process in which cells take up external materials or membrane constituents by the invagination of a small region of the plasma membrane to form a new membrane-bounded vesicle. (Gene Ontology, GO_0006897)

Link: http://amigo.geneontology.org/amigo/term/GO_0006897
Set type: biological process
Association: gene-biological process associations from curated gene annotations
Measurement: association by literature curation

Genes (190):
LRP8, PI4KB, CD302, TICAM2, INPPL1, RAB5B, CLTCL1, LRP3, MST1R, GAK, IL10RA, SNX33, ZFYVE9, VLDLR, IGF2R, LRP1B, EPN2, ITGB2, EPS15L1, AXL, LRRK2, ITGB1, SNX5, CLINT1, RAB17,
DPYSL2, LRP12, DNAJC13, TYRO3, AP3M2, STEAP2, ANXA1, HIP1, DAB2, ADRB3, MICALL1, FOLR1, MAPK3, MET, PIP5K1A, CLN3, PIP5K1C, TM9SF4, ATP6V1H, EHD2, PICALM, CAV3, INSR, ARHGAP27, AP3M1,
RAB1A, AHSG, MYO1E, EPN3, RNASEK, CSNK1D, ADORA1, SCARF1, HIP1R, NCKIPSD, DNM1, ASGR1, PLD4, EHD1, RINL, APP, OCIAD2, BIN3, STAB2, ELANE, ANXA11, TOM1, MAPK1, EHD4, HEATR5A,
EEA1, TBC1D2B, CLEC9A, SCARA5, C9orf72, HSPG2, ABCD1, MIB1, MYCBPAP, LDLR, DNM3, LMBR1L, ATP9B, ENTHD1, DENND1C, LRP2, RHOJ, REPS2, AP1S1, FCGR2B, M6PR, CTTN, RHOV, SORL1, SFTPD,
NLGN3, NEURL1B, PACSIN2, EPN1, PIKFYVE, RALBP1, WASF1, CXCL16, DENND1A, LTAP1, MERTK, MESD, PDLIM7, SNX9, SLC11A1, HOOK2, ADRB2, ADORA2A, MYO6, OCIAD1, DNM2, RAB34, LRSAM1, BIN1, CLTC,
CEACAM4, CSNK1G2, SNX18, EPS15, TSC2, RIN3, TMEM108, EHD3, STAB1, PECAM1, GAS6, MARCO, CD93, RABEPK, SYP, CSNK1G1, LDLRAD3, JMJD6, TAFA4, MYD88, DENND1B, TLR4, RAB11FIP2, RHOQ, RHOBTB1,
MSR1, MRC1, AMPH, CD14, CORO1A, REPS1, APOE, CAV1, RHOBTB2, RAB5A, EQTN, TFR2, ANXA3, SYT7, CDC42, PPT1, RHOU, NECAP2, AP2A1, RAB7A, SCARB2, CORO1C, LRP1, DNER, BLTP1,
HEATR5B, PIK3C3, CSNK1G3, CD36, SORT1, PIK3C2A, ITGAM, CUBN, MYL1, LDLRAP1, CYTH2, ATP9A, RAB22A, CSNK1E, P2RY6
